Set: Acute Appendicitis Nos (Disorder)
Species: Homo sapiens
Database: Harmonizome dataset DisGeNET Gene-Disease Associations
Link: https://www.disgenet.org/browser/0/1/0/C0085693
Set type: disease
Association: gene-disease associations curated from genetic association studies
Measurement: genetic association by data aggregation from genome-wide association and other genetic association studies

Genes (42):
- ACCS (1-aminocyclopropane-1-carboxylate synthase homolog (inactive))
- ACSS2 (acyl-CoA synthetase short chain family member 2)
- ADM (adrenomedullin)
- ALB (albumin)
- AVP (arginine vasopressin)
- CCL3 (C-C motif chemokine ligand 3)
- CRP (C-reactive protein)
- CXCL10 (C-X-C motif chemokine ligand 10)
- CXCL8 (C-X-C motif chemokine ligand 8)
- DEFB1 (defensin beta 1)
- DEFB103A (defensin beta 103A)
- DEFB103B (defensin beta 103B)
- DEFB4A (defensin beta 4A)
- DEFB4B (defensin beta 4B)
- EDN1 (endothelin 1)
- HAMP (hepcidin antimicrobial peptide)
- HMGB1 (high mobility group box 1)
- IL10 (interleukin 10)
- IL3 (interleukin 3)
- IL5 (interleukin 5)
- IL6 (interleukin 6)
- IL6R (interleukin 6 receptor)
- IL9 (interleukin 9)
- LRG1 (leucine rich alpha-2-glycoprotein 1)
- MYH9 (myosin heavy chain 9)
- NAGLU (N-acetyl-alpha-glucosaminidase)
- NBAS (NBAS subunit of NRZ tethering complex)
- NHS (NHS actin remodeling regulator)
- PITX2 (paired like homeodomain 2)
- PLA2G15 (phospholipase A2 group XV)
- PLAU (plasminogen activator, urokinase)
- PTX3 (pentraxin 3)
- RUNX3 (RUNX family transcription factor 3)
- SAA1 (serum amyloid A1)
- SAA2 (serum amyloid A2)
- SCN7A (sodium voltage-gated channel alpha subunit 7)
- SELPLG (selectin P ligand)
- SERPINE1 (serpin family E member 1)
- SMUG1 (single-strand-selective monofunctional uracil-DNA glycosylase 1)
- SOD1 (superoxide dismutase 1)
- TFE3 (transcription factor binding to IGHM enhancer 3)
- UCHL1 (ubiquitin C-terminal hydrolase L1)
